Phenotype: resistance to diamide (part 3 of 3)
Species: Schizosaccharomyces pombe
Database: PomBase single-locus phenotype annotations
Description: An increased chemical resistance phenotype observed in the vegetative growth phase of the life cycle in which cells grow in the presence of a higher concentration of diamide (N,N,N',N'-tetramethyldiazene-1,2-dicarboxamide) than normal.
Identifier: FYPO:0002693
Synonyms: resistance to diamide during vegetative growth; resistance to N,N,N',N'-tetramethyldiazene-1,2-dicarboxamide; resistant to diamide
Parent terms: is a increased resistance to chemical during vegetative growth

Genes whose perturbation gives this phenotype, continued:
- SPOM_SPAC27D7.11C: SPAC27D7.11cdelta (deletion, cell growth assay) PMID:37787768
- SPOM_SPAC29A4.22: SPAC29A4.22delta (deletion, cell growth assay) PMID:37787768
- SPOM_SPAC2C4.08: SPAC2C4.08delta (deletion, cell growth assay) PMID:37787768
- SPOM_SPAC2E12.03C: SPAC2E12.03cdelta (deletion, cell growth assay) PMID:37787768
- SPOM_SPAC2F3.05C: SPAC2F3.05cdelta (deletion, cell growth assay) PMID:37787768
- SPOM_SPAC2F3.07C: SPAC2F3.07cdelta (deletion, cell growth assay) PMID:37787768
- SPOM_SPAC2F3.18C: SPAC2F3.18cdelta (deletion, cell growth assay) PMID:37787768
- SPOM_SPAC2G11.09: SPAC2G11.09delta (deletion, cell growth assay) PMID:37787768
- SPOM_SPAC2H10.04 (uncharacterized protein): SPAC2H10.04delta (deletion, cell growth assay) PMID:37787768
- SPOM_SPAC30D11.02C: SPAC30D11.02cdelta (deletion, cell growth assay) PMID:37787768
- SPOM_SPAC323.07C: SPAC323.07cdelta (deletion, cell growth assay) PMID:37787768
- SPOM_SPAC32A11.02C (uncharacterized protein): SPAC32A11.02cdelta (deletion, cell growth assay) PMID:37787768
- SPOM_SPAC343.20: SPAC343.20delta (deletion, cell growth assay) PMID:37787768
- SPOM_SPAC3A12.08: SPAC3A12.08delta (deletion, cell growth assay) PMID:37787768
- SPOM_SPAC3C7.04: SPAC3C7.04delta (deletion, cell growth assay) PMID:37787768
- SPOM_SPAC3C7.13C: SPAC3C7.13cdelta (deletion, cell growth assay) PMID:37787768
- SPOM_SPAC3F10.12C: SPAC3F10.12cdelta (deletion, cell growth assay) PMID:37787768
- SPOM_SPAC3H1.06C: SPAC3H1.06cdelta (deletion, cell growth assay) PMID:37787768
- SPOM_SPAC4C5.03: SPAC4C5.03delta (deletion, cell growth assay) PMID:37787768
- SPOM_SPAC4G8.04: SPAC4G8.04delta (deletion, cell growth assay) PMID:37787768
- SPOM_SPAC4G8.08: mrs4delta (deletion, cell growth assay) PMID:37787768
- SPOM_SPAC4H3.04C (uncharacterized protein): SPAC4H3.04cdelta (deletion, cell growth assay) PMID:37787768
- SPOM_SPAC4H3.06: rss1delta (deletion, cell growth assay) PMID:37787768
- SPOM_SPAC521.03: SPAC521.03delta (deletion, cell growth assay) PMID:37787768
- SPOM_SPAC57A10.07: SPAC57A10.07delta (deletion, cell growth assay) PMID:37787768
- SPOM_SPAC57A7.15C (uncharacterized protein): pex22delta (deletion, cell growth assay) PMID:37787768
- SPOM_SPAC5H10.05C (FAD binding oxidoreductase): SPAC5H10.05cdelta (deletion, cell growth assay) PMID:37787768
- SPOM_SPAC607.07C (uncharacterized protein): SPAC607.07cdelta (deletion, cell growth assay) PMID:37787768
- SPOM_SPAC630.04C: SPAC630.04cdelta (deletion, cell growth assay) PMID:37787768
- SPOM_SPAC630.07C: SPAC630.07cdelta (deletion, cell growth assay) PMID:37787768
- SPOM_SPAC644.09: SPAC644.09delta (deletion, cell growth assay) PMID:37787768
- SPOM_SPAC683.03: SPAC683.03delta (deletion, cell growth assay) PMID:37787768
- SPOM_SPAC688.03C: SPAC688.03cdelta (deletion, cell growth assay) PMID:37787768
- SPOM_SPAC694.02: SPAC694.02delta (deletion, cell viability assay) PMID:34984977
- SPOM_SPAC6B12.04C: SPAC6B12.04cdelta (deletion, cell growth assay) PMID:37787768
- SPOM_SPAC6B12.14C: SPAC6B12.14cdelta (deletion, cell growth assay) PMID:37787768
- SPOM_SPAC6F6.04C: SPAC6F6.04cdelta (deletion, cell growth assay) PMID:37787768
- SPOM_SPAC6G9.01C (uncharacterized protein): SPAC6G9.01cdelta (deletion, cell growth assay) PMID:37787768
- SPOM_SPAC750.06C: SPAC750.06cdelta (deletion, cell growth assay) PMID:37787768
- SPOM_SPAC7D4.05: SPAC7D4.05delta (deletion, cell growth assay) PMID:37787768
- SPOM_SPAC824.03C: SPAC824.03cdelta (deletion, cell growth assay) PMID:37787768
- SPOM_SPAC824.09C: age1delta (deletion, cell growth assay) PMID:37787768
- SPOM_SPAC869.01: SPAC869.01delta (deletion, cell growth assay) PMID:37787768
- SPOM_SPAC8E11.06 (uncharacterized protein): SPAC8E11.06delta (deletion, cell growth assay) PMID:37787768
- SPOM_SPAC922.04: SPAC922.04delta (deletion, cell growth assay) PMID:37787768
- SPOM_SPAC922.05C: SPAC922.05cdelta (deletion, cell growth assay) PMID:37787768
- SPOM_SPAC926.06C: SPAC926.06cdelta (deletion, cell growth assay) PMID:37787768
- SPOM_SPAC977.06: SPAC977.06delta (deletion, cell growth assay) PMID:37787768
- SPOM_SPAC9E9.15: SPAC9E9.15delta (deletion, cell growth assay) PMID:37787768
- SPOM_SPAC9G1.07: SPAC9G1.07delta (deletion, cell growth assay) PMID:37787768
- SPOM_SPAP11E10.01: SPAP11E10.01delta (deletion, cell growth assay) PMID:37787768
- SPOM_SPAP27G11.12: hid3delta (deletion, cell viability assay) PMID:34984977; hid3delta (deletion, cell growth assay) PMID:37787768
- SPOM_SPAP27G11.16: SPAP27G11.16delta (deletion, cell growth assay) PMID:37787768
- SPOM_SPAPB17E12.14C: SPAPB17E12.14cdelta (deletion, cell growth assay) PMID:37787768
- SPOM_SPAPB18E9.04C (uncharacterized protein): SPAPB18E9.04cdelta (deletion, cell growth assay) PMID:37787768
- SPOM_SPAPB1A10.08: SPAPB1A10.08delta (deletion, cell growth assay) PMID:37787768
- SPOM_SPAPB1A11.03: SPAPB1A11.03delta (deletion, cell growth assay) PMID:37787768
- SPOM_SPAPB24D3.08C: SPAPB24D3.08cdelta (deletion, cell growth assay) PMID:37787768
- SPOM_SPAPB2B4.06: SPAPB2B4.06delta (deletion, cell growth assay) PMID:37787768
- SPOM_SPAPB2B4.07: SPAPB2B4.07delta (deletion, cell growth assay) PMID:34984977; SPAPB2B4.07delta (deletion, cell viability assay) PMID:34984977; SPAPB2B4.07delta (deletion, cell growth assay) PMID:37787768
- SPOM_SPBC106.03: SPBC106.03delta (deletion, cell growth assay) PMID:37787768
- SPOM_SPBC11C11.06C: mom14delta (deletion, cell growth assay) PMID:37787768
- SPOM_SPBC1271.05C: SPBC1271.05cdelta (deletion, cell growth assay) PMID:37787768
- SPOM_SPBC12C2.04 (NAD-binding dehydrogenase family protein): SPBC12C2.04delta (deletion, cell growth assay) PMID:37787768
- SPOM_SPBC1347.09 (hexaprenyldihydroxybenzoate methyltransferase): SPBC1347.09delta (deletion, cell growth assay) PMID:37787768
- SPOM_SPBC146.02: SPBC146.02delta (deletion, cell growth assay) PMID:37787768
- SPOM_SPBC14C8.11C: SPBC14C8.11cdelta (deletion, cell growth assay) PMID:37787768
- SPOM_SPBC14F5.10C: SPBC14F5.10cdelta (deletion, cell growth assay) PMID:37787768
- SPOM_SPBC15C4.04C: SPBC15C4.04cdelta (deletion, cell growth assay) PMID:37787768
- SPOM_SPBC15C4.06C (ubiquitin-protein ligase E3): rnf181delta (deletion, cell growth assay) PMID:34984977; rnf181delta (deletion, cell growth assay) PMID:37787768
- SPOM_SPBC15D4.13C: SPBC15D4.13cdelta (deletion, cell growth assay) PMID:37787768
- SPOM_SPBC1604.12: SPBC1604.12delta (deletion, cell growth assay) PMID:37787768
- SPOM_SPBC1683.02: dea3delta (deletion, cell growth assay) PMID:37787768
- SPOM_SPBC1683.04: ghf3delta (deletion, cell growth assay) PMID:37787768
- SPOM_SPBC1683.12: SPBC1683.12delta (deletion, cell growth assay) PMID:37787768
- SPOM_SPBC1685.04: SPBC1685.04delta (deletion, cell growth assay) PMID:37787768
- SPOM_SPBC16A3.12C: SPBC16A3.12cdelta (deletion, cell growth assay) PMID:37787768
- SPOM_SPBC16E9.15: SPBC16E9.15delta (deletion, cell growth assay) PMID:37787768
- SPOM_SPBC16G5.06: SPBC16G5.06delta (deletion, cell growth assay) PMID:37787768
- SPOM_SPBC16G5.19: SPBC16G5.19delta (deletion, cell growth assay) PMID:37787768
- SPOM_SPBC16H5.12C: SPBC16H5.12cdelta (deletion, cell growth assay) PMID:37787768
- SPOM_SPBC16H5.14C: SPBC16H5.14cdelta (deletion, cell viability assay) PMID:34984977
- SPOM_SPBC1703.13C: mir1delta (deletion, cell growth assay) PMID:37787768
- SPOM_SPBC1709.16C: SPBC1709.16cdelta (deletion, cell growth assay) PMID:37787768
- SPOM_SPBC1711.15C: SPBC1711.15cdelta (deletion, cell growth assay) PMID:37787768
- SPOM_SPBC1773.03C: SPBC1773.03cdelta (deletion, cell growth assay) PMID:37787768
- SPOM_SPBC1773.16C: SPBC1773.16cdelta (deletion, cell growth assay) PMID:37787768
- SPOM_SPBC1778.03C: SPBC1778.03cdelta (deletion, cell growth assay) PMID:37787768
- SPOM_SPBC1778.07: SPBC1778.07delta (deletion, cell growth assay) PMID:37787768
- SPOM_SPBC1778.09: SPBC1778.09delta (deletion, cell growth assay) PMID:37787768
- SPOM_SPBC17A3.06: SPBC17A3.06delta (deletion, cell growth assay) PMID:37787768
- SPOM_SPBC17A3.08: SPBC17A3.08delta (deletion, cell growth assay) PMID:37787768
- SPOM_SPBC18E5.01 (cycloisomerase 2 family protein): SPBC18E5.01delta (deletion, cell growth assay) PMID:37787768
- SPOM_SPBC18E5.10: SPBC18E5.10delta (deletion, cell viability assay) PMID:34984977
- SPOM_SPBC18E5.14C: SPBC18E5.14cdelta (deletion, cell growth assay) PMID:37787768
- SPOM_SPBC18H10.18C (uncharacterized protein): SPBC18H10.18cdelta (deletion, cell growth assay) PMID:37787768
- SPOM_SPBC19G7.18C: mrx17delta (deletion, cell growth assay) PMID:37787768
- SPOM_SPBC1E8.02: SPBC1E8.02delta (deletion, cell growth assay) PMID:37787768
- SPOM_SPBC20F10.03: SPBC20F10.03delta (deletion, cell growth assay) PMID:37787768
- SPOM_SPBC21.03C: SPBC21.03cdelta (deletion, cell growth assay) PMID:37787768
- SPOM_SPBC215.11C: SPBC215.11cdelta (deletion, cell growth assay) PMID:37787768
- SPOM_SPBC216.03 (uncharacterized protein): SPBC216.03delta (deletion, cell growth assay) PMID:37787768
- SPOM_SPBC21B10.09: SPBC21B10.09delta (deletion, cell growth assay) PMID:37787768
- SPOM_SPBC21C3.06: SPBC21C3.06delta (deletion, cell growth assay) PMID:37787768
- SPOM_SPBC21C3.12C: SPBC21C3.12cdelta (deletion, cell growth assay) PMID:37787768
- SPOM_SPBC23G7.10C: SPBC23G7.10cdelta (deletion, cell growth assay) PMID:37787768
- SPOM_SPBC23G7.13C: SPBC23G7.13cdelta (deletion, cell growth assay) PMID:37787768
- SPOM_SPBC25B2.03: SPBC25B2.03delta (deletion, cell growth assay) PMID:37787768
- SPOM_SPBC27B12.07 (uncharacterized protein): SPBC27B12.07delta (deletion, cell growth assay) PMID:37787768
- SPOM_SPBC28E12.02: SPBC28E12.02delta (deletion, cell growth assay) PMID:37787768
- SPOM_SPBC28F2.05C: SPBC28F2.05cdelta (deletion, cell growth assay) PMID:37787768
- SPOM_SPBC2A9.14: SPBC2A9.14delta (deletion, cell growth assay) PMID:37787768
- SPOM_SPBC30D10.14: SPBC30D10.14delta (deletion, cell growth assay) PMID:37787768
- SPOM_SPBC31F10.17C (uncharacterized protein): SPBC31F10.17cdelta (deletion, cell growth assay) PMID:37787768
- SPOM_SPBC32F12.07C: SPBC32F12.07cdelta (deletion, cell growth assay) PMID:37787768
- SPOM_SPBC32F12.12C: SPBC32F12.12cdelta (deletion, cell growth assay) PMID:37787768
- SPOM_SPBC32H8.01C: vfa1delta (deletion, cell growth assay) PMID:37787768
- SPOM_SPBC336.16: SPBC336.16delta (deletion, cell growth assay) PMID:37787768
- SPOM_SPBC337.11: SPBC337.11delta (deletion, cell growth assay) PMID:37787768
- SPOM_SPBC359.01: SPBC359.01delta (deletion, cell growth assay) PMID:37787768
- SPOM_SPBC36.11: SPBC36.11delta (deletion, cell growth assay) PMID:37787768
- SPOM_SPBC3B8.08: SPBC3B8.08delta (deletion, cell growth assay) PMID:37787768
- SPOM_SPBC3E7.07C: SPBC3E7.07cdelta (deletion, cell growth assay) PMID:37787768
- SPOM_SPBC3E7.11C: SPBC3E7.11cdelta (deletion, cell growth assay) PMID:37787768
- SPOM_SPBC3H7.05C: acn1delta (deletion, cell growth assay) PMID:37787768
- SPOM_SPBC428.15 (Obg-like ATPase): SPBC428.15delta (deletion, cell growth assay) PMID:37787768
- SPOM_SPBC530.07C: SPBC530.07cdelta (deletion, cell growth assay) PMID:37787768
- SPOM_SPBC557.02C: SPBC557.02cdelta (deletion, cell growth assay) PMID:37787768
- SPOM_SPBC557.05 (arrestin, meiosis specific): SPBC557.05delta (deletion, cell growth assay) PMID:37787768
- SPOM_SPBC713.14C: SPBC713.14cdelta (deletion, cell growth assay) PMID:37787768
- SPOM_SPBC776.06C: SPBC776.06cdelta (deletion, cell growth assay) PMID:37787768
- SPOM_SPBC800.11: SPBC800.11delta (deletion, cell growth assay) PMID:37787768
- SPOM_SPBC800.12C: SPBC800.12cdelta (deletion, cell growth assay) PMID:37787768
- SPOM_SPBC83.16C: SPBC83.16cdelta (deletion, cell growth assay) PMID:37787768
- SPOM_SPBC887.08: SPBC887.08delta (deletion, cell growth assay) PMID:37787768
- SPOM_SPBC8D2.18C: sah1delta (deletion, cell growth assay) PMID:37787768
- SPOM_SPBC8E4.03: agm3delta (deletion, cell growth assay) PMID:37787768
- SPOM_SPBC947.06C: SPBC947.06cdelta (deletion, cell growth assay) PMID:37787768
- SPOM_SPBCPT2R1.03: SPBCPT2R1.03delta (deletion, cell growth assay) PMID:37787768
- SPOM_SPBP22H7.04: mrx15delta (deletion, cell growth assay) PMID:37787768
- SPOM_SPBP23A10.11C: SPBP23A10.11cdelta (deletion, cell growth assay) PMID:37787768
- SPOM_SPBP4H10.07: SPBP4H10.07delta (deletion, cell growth assay) PMID:37787768
- SPOM_SPBP4H10.16C: SPBP4H10.16cdelta (deletion, cell growth assay) PMID:37787768
- SPOM_SPBP4H10.17C: SPBP4H10.17cdelta (deletion, cell growth assay) PMID:37787768
- SPOM_SPBP4H10.19C: cnx2delta (deletion, cell growth assay) PMID:37787768
- SPOM_SPBP8B7.31: SPBP8B7.31delta (deletion, cell growth assay) PMID:37787768
- SPOM_SPBP8B7.32: SPBP8B7.32delta (deletion, cell growth assay) PMID:37787768
- SPOM_SPBPB10D8.04C: ssu1delta (deletion, cell growth assay) PMID:37787768
- SPOM_SPBPB10D8.05C: ssu2delta (deletion, cell growth assay) PMID:37787768
- SPOM_SPBPB21E7.09: SPBPB21E7.09delta (deletion, cell growth assay) PMID:37787768
- SPOM_SPBPB21E7.10: SPBPB21E7.10delta (deletion, cell growth assay) PMID:37787768
- SPOM_SPBPB2B2.05 (class I glutamine amidotransferase family protein): SPBPB2B2.05delta (deletion, cell growth assay) PMID:37787768
- SPOM_SPBPB2B2.08: SPBPB2B2.08delta (deletion, cell growth assay) PMID:37787768
- SPOM_SPBPB2B2.19C: SPBPB2B2.19cdelta (deletion, cell growth assay) PMID:37787768
- SPOM_SPBPB7E8.01: SPBPB7E8.01delta (deletion, cell growth assay) PMID:37787768
- SPOM_SPBPB7E8.02: SPBPB7E8.02delta (deletion, cell growth assay) PMID:37787768
- SPOM_SPBPB8B6.05C: SPBPB8B6.05cdelta (deletion, cell growth assay) PMID:37787768
- SPOM_SPBPJ4664.02: SPBPJ4664.02delta (deletion, cell growth assay) PMID:37787768
- SPOM_SPCC1183.02: SPCC1183.02delta (deletion, cell growth assay) PMID:37787768
- SPOM_SPCC1235.18 (uncharacterized protein): SPCC1235.18delta (deletion, cell growth assay) PMID:37787768
- SPOM_SPCC1259.08: SPCC1259.08delta (deletion, cell growth assay) PMID:37787768
- SPOM_SPCC1259.16: SPCC1259.16delta (deletion, cell growth assay) PMID:37787768
- SPOM_SPCC126.12: SPCC126.12delta (deletion, cell growth assay) PMID:37787768
- SPOM_SPCC13B11.02C: SPCC13B11.02cdelta (deletion, cell growth assay) PMID:37787768
- SPOM_SPCC13B11.03C: SPCC13B11.03cdelta (deletion, cell growth assay) PMID:37787768
- SPOM_SPCC1442.11C: SPCC1442.11cdelta (deletion, cell growth assay) PMID:37787768
- SPOM_SPCC1450.12: SPCC1450.12delta (deletion, cell growth assay) PMID:37787768
- SPOM_SPCC1620.12C: SPCC1620.12cdelta (deletion, cell growth assay) PMID:37787768
- SPOM_SPCC1682.06: SPCC1682.06delta (deletion, cell growth assay) PMID:37787768
- SPOM_SPCC18.02: SPCC18.02delta (deletion, cell growth assay) PMID:37787768
- SPOM_SPCC18.03: SPCC18.03delta (deletion, cell growth assay) PMID:37787768
- SPOM_SPCC18.17C: hsm3delta (deletion, cell growth assay) PMID:37787768
- SPOM_SPCC18.20: SPCC18.20delta (deletion, cell growth assay) PMID:37787768
- SPOM_SPCC188.14: SPCC188.14delta (deletion, cell growth assay) PMID:37787768
- SPOM_SPCC191.03C: SPCC191.03cdelta (deletion, cell growth assay) PMID:37787768
- SPOM_SPCC191.06 (uncharacterized protein): SPCC191.06delta (deletion, cell growth assay) PMID:37787768
- SPOM_SPCC191.10: SPCC191.10delta (deletion, cell growth assay) PMID:37787768
- SPOM_SPCC1919.04: SPCC1919.04delta (deletion, cell growth assay) PMID:37787768
- SPOM_SPCC1919.07: SPCC1919.07delta (deletion, cell growth assay) PMID:37787768
- SPOM_SPCC24B10.02C: SPCC24B10.02cdelta (deletion, cell growth assay) PMID:37787768
- SPOM_SPCC24B10.03: SPCC24B10.03delta (deletion, cell growth assay) PMID:37787768
- SPOM_SPCC24B10.18: SPCC24B10.18delta (deletion, cell viability assay) PMID:34984977; SPCC24B10.18delta (deletion, cell growth assay) PMID:37787768
- SPOM_SPCC24B10.20: SPCC24B10.20delta (deletion, cell growth assay) PMID:37787768
- SPOM_SPCC306.07C: SPCC306.07cdelta (deletion, cell growth assay) PMID:37787768
- SPOM_SPCC330.03C: SPCC330.03cdelta (deletion, cell growth assay) PMID:37787768
- SPOM_SPCC338.18: SPCC338.18delta (deletion, cell growth assay) PMID:37787768
- SPOM_SPCC550.08: SPCC550.08delta (deletion, cell growth assay) PMID:37787768
- SPOM_SPCC569.06: SPCC569.06delta (deletion, cell growth assay) PMID:37787768
- SPOM_SPCC569.07: SPCC569.07delta (deletion, cell growth assay) PMID:37787768
- SPOM_SPCC569.09: SPCC569.09delta (deletion, cell growth assay) PMID:37787768
- SPOM_SPCC584.13: SPCC584.13delta (deletion, cell growth assay) PMID:37787768
- SPOM_SPCC584.16C: SPCC584.16cdelta (deletion, cell growth assay) PMID:37787768
- SPOM_SPCC594.04C: SPCC594.04cdelta (deletion, cell growth assay) PMID:37787768
- SPOM_SPCC5E4.10C: saf6delta (deletion, cell growth assay) PMID:37787768
- SPOM_SPCC61.05: SPCC61.05delta (deletion, cell growth assay) PMID:37787768
- SPOM_SPCC622.01C: SPCC622.01cdelta (deletion, cell growth assay) PMID:37787768
- SPOM_SPCC63.13: SPCC63.13delta (deletion, cell growth assay) PMID:37787768
- SPOM_SPCC663.09C: SPCC663.09cdelta (deletion, cell growth assay) PMID:37787768
- SPOM_SPCC663.15C: SPCC663.15cdelta (deletion, cell growth assay) PMID:37787768
- SPOM_SPCC663.18: SPCC663.18delta (deletion, cell growth assay) PMID:37787768
- SPOM_SPCC70.04C (uncharacterized protein): npr1delta (deletion, cell growth assay) PMID:37787768
- SPOM_SPCC70.10: SPCC70.10delta (deletion, cell growth assay) PMID:37787768
- SPOM_SPCC737.04: SPCC737.04delta (deletion, cell growth assay) PMID:37787768
- SPOM_SPCC777.03C: SPCC777.03cdelta (deletion, cell growth assay) PMID:37787768
- SPOM_SPCC777.06C: SPCC777.06cdelta (deletion, cell growth assay) PMID:37787768
- SPOM_SPCC794.04C: SPCC794.04cdelta (deletion, cell growth assay) PMID:37787768
- SPOM_SPCC794.06: SPCC794.06delta (deletion, cell growth assay) PMID:37787768
- SPOM_SPCC965.10: SPCC965.10delta (deletion, cell growth assay) PMID:37787768
- SPOM_SPCP20C8.01C: SPCP20C8.01cdelta (deletion, cell growth assay) PMID:37787768
- SPOM_SPCP31B10.02: SPCP31B10.02delta (deletion, cell growth assay) PMID:34984977
- SPOM_SPCPB16A4.06C: SPCPB16A4.06cdelta (deletion, cell growth assay) PMID:37787768
- SPOM_SPNCRNA.1443: SPNCRNA.1443+ (wild_type, Overexpression, cell growth assay) PMID:34984977
- SPOM_SPNCRNA.189: SPNCRNA.189delta (deletion, cell growth assay) PMID:34984977
- SPOM_SPNCRNA.401: SPNCRNA.401+ (wild_type, Overexpression, cell growth assay) PMID:34984977
- SPOM_SPNCRNA.781 (ncRNA): SPNCRNA.781delta (deletion, cell growth assay) PMID:34984977
- SPOM_SPNCRNA.934: SPNCRNA.934+ (wild_type, Overexpression, cell growth assay) PMID:34984977
- SPOM_SPNCRNA.941: SPNCRNA.236delta145-922 (partial_nucleotide_deletion, cell growth assay) PMID:34984977
- spp27: spp27delta (deletion, cell growth assay) PMID:37787768
- sro7 (Lgl family protein): sro7delta (deletion, cell growth assay) PMID:37787768
- ssa1: ssa1delta (deletion, cell growth assay) PMID:37787768
- ssd1: ssd1delta (deletion, cell growth assay) PMID:37787768
- ssm4: ssm4delta (deletion, cell growth assay) PMID:37787768
- sst1: sst1delta (deletion, cell growth assay) PMID:37787768
- sst2: sst2delta (deletion, cell growth assay) PMID:37787768
- sst4: sst4delta (deletion, cell growth assay) PMID:37787768
- ste20: ste20delta (deletion, cell growth assay) PMID:37787768
- str1: str1delta (deletion, cell growth assay) PMID:37787768
- str3 (siderophore-Fe(3+) transporter Str3): str3delta (deletion, cell growth assay) PMID:37787768
- sty1 (mitogen-activated protein kinase Sty1): sty1delta (deletion, cell growth assay) PMID:37787768
- sub1: sub1delta (deletion, cell growth assay) PMID:37787768
- sul1: sul1delta (deletion, cell growth assay) PMID:37787768
- svf1: svf1delta (deletion, cell growth assay) PMID:37787768
- svf2: svf2delta (deletion, cell growth assay) PMID:37787768
- swc5: swc5delta (deletion, cell growth assay) PMID:37787768
- swi1: swi1delta (deletion, cell growth assay) PMID:37787768
- swi10: swi10delta (deletion, cell growth assay) PMID:37787768
- swi2: swi2delta (deletion, cell growth assay) PMID:37787768
- swi5: swi5delta (deletion, cell growth assay) PMID:37787768
- swr1: swr1delta (deletion, cell growth assay) PMID:37787768
- swt1: swt1delta (deletion, cell growth assay) PMID:37787768
- sxa2: sxa2delta (deletion, cell growth assay) PMID:37787768
- syj1: syj1delta (deletion, cell growth assay) PMID:37787768
- sym1: sym1delta (deletion, cell growth assay) PMID:34984977; sym1delta (deletion, cell growth assay) PMID:37787768
- syo2: syo2delta (deletion, cell growth assay) PMID:37787768
- syp1: syp1delta (deletion, cell growth assay) PMID:37787768
- syt22: syt22delta (deletion, cell growth assay) PMID:37787768
- tac1: tac1delta (deletion, cell growth assay) PMID:37787768
- tal1: tal1delta (deletion, cell growth assay) PMID:37787768
- tam11: tam11delta (deletion, cell growth assay) PMID:37787768
- tcd1 (Moeb/ThiF domain-containing protein): tcd1delta (deletion, cell growth assay) PMID:37787768
- tco89: tco89delta (deletion, cell growth assay) PMID:37787768
- tea1: tea1delta (deletion, cell growth assay) PMID:37787768
- tea2: tea2delta (deletion, cell growth assay) PMID:37787768
- ted1: ted1delta (deletion, cell growth assay) PMID:37787768
- tef101: tef101delta (deletion, cell growth assay) PMID:37787768
- tef103: tef103delta (deletion, cell growth assay) PMID:37787768
- tfs1: tfs1delta (deletion, cell viability assay) PMID:34984977; tfs1delta (deletion, cell growth assay) PMID:37787768
- tgp1: tgp1delta (deletion, cell growth assay) PMID:37787768
- thi5: thi5delta (deletion, cell growth assay) PMID:37787768
- thi7: thi7delta (deletion, cell growth assay) PMID:37787768
- thp1: thp1delta (deletion, cell growth assay) PMID:37787768
- tht1: tht1delta (deletion, cell growth assay) PMID:37787768
- tht2: tht2delta (deletion, cell growth assay) PMID:37787768
- tif452: tif452delta (deletion, cell growth assay) PMID:37787768
- tim11: tim11delta (deletion, cell growth assay) PMID:37787768
- tim15: zim17delta (deletion, cell growth assay) PMID:37787768
- tim18: sdh4delta (deletion, cell growth assay) PMID:37787768
- tim8: tim8delta (deletion, cell growth assay) PMID:37787768
- tip41: tip41delta (deletion, cell growth assay) PMID:37787768
- tlc4: tlc4delta (deletion, cell growth assay) PMID:37787768
- tlh2: tlh2delta (deletion, cell growth assay) PMID:37787768
- tls1 (splicing factor Tls1): tls1delta (deletion, cell growth assay) PMID:37787768
- tma22 (mitochondrial translation initiation factor): tma22delta (deletion, cell growth assay) PMID:37787768
- tmf1: tmf1delta (deletion, cell growth assay) PMID:37787768
- toe3: toe3delta (deletion, cell growth assay) PMID:37787768
- toe4: toe4delta (deletion, cell growth assay) PMID:37787768
- tom7: tom7delta (deletion, cell growth assay) PMID:37787768
- top1: top1delta (deletion, cell growth assay) PMID:37787768
- tps1: tps1delta (deletion, cell growth assay) PMID:37787768
- tps3: tps3delta (deletion, cell viability assay) PMID:34984977
- tri1 (CAF1 family ribonuclease): tri1delta (deletion, cell growth assay) PMID:37787768
- trm1: trm1delta (deletion, cell growth assay) PMID:37787768
- trm11: trm11delta (deletion, cell growth assay) PMID:37787768
- trm112: trm112delta (deletion, cell growth assay) PMID:37787768
- trm12 (tRNA 4-demethylwyosine alpha-amino-alpha-carboxypropyltransferase Trm12): trm12delta (deletion, cell growth assay) PMID:37787768
- trm13 (tRNA 2'-O-methyltransferase Trm13): trm13delta (deletion, cell growth assay) PMID:37787768
- trm141: trm141delta (deletion, cell growth assay) PMID:37787768
- trm61: trm61delta (deletion, cell growth assay) PMID:37787768
- trm82: trm82delta (deletion, cell growth assay) PMID:37787768
- trm9: trm9delta (deletion, cell growth assay) PMID:37787768
- trs130: trs130delta (deletion, cell growth assay) PMID:37787768
- trx1: trx1delta (deletion, cell growth assay) PMID:18758731
- trx2: trx2delta (deletion, cell growth assay) PMID:18758731
- tsc1: tsc1delta (deletion, cell growth assay) PMID:37787768
- tsc2 (Rheb GAP, tuberin Tsc2): tsc2delta (deletion, cell growth assay) PMID:37787768
- tsf1: tsf1delta (deletion, cell growth assay) PMID:37787768
- tum1: tum1delta (deletion, cell growth assay) PMID:37787768
- tvp15: tvp15delta (deletion, cell growth assay) PMID:37787768
- twf1: twf1delta (deletion, cell growth assay) PMID:37787768
- tyw1: tyw1delta (deletion, cell growth assay) PMID:37787768
- uba2: uba2delta (deletion, cell growth assay) PMID:37787768
- ubc1: ubc1delta (deletion, cell growth assay) PMID:37787768
- ubc12: ubc12delta (deletion, cell growth assay) PMID:37787768
- ubc15: ubc15delta (deletion, cell growth assay) PMID:37787768
- ubi1: ubi1delta (deletion, cell growth assay) PMID:37787768
- ubi2: ubi2delta (deletion, cell growth assay) PMID:37787768
- ubi5: ubi5delta (deletion, cell growth assay) PMID:37787768
- ubp14: ubp14delta (deletion, cell growth assay) PMID:37787768
- ubp3: ubp3delta (deletion, cell growth assay) PMID:37787768
- ubp4: ubp4delta (deletion, cell growth assay) PMID:37787768
- ubp5: ubp5delta (deletion, cell growth assay) PMID:37787768
- ubp6: ubp6delta (deletion, cell growth assay) PMID:37787768
- ubr11: ubr11delta (deletion, cell growth assay) PMID:37787768
- uch2: uch2delta (deletion, cell growth assay) PMID:37787768
- ucp12: ucp12delta (deletion, cell growth assay) PMID:37787768
- ucp6: ucp6delta (deletion, cell growth assay) PMID:37787768
- ucp8: ucp8delta (deletion, cell growth assay) PMID:37787768
- uds1: uds1delta (deletion, cell growth assay) PMID:37787768
- ufd2: ufd2delta (deletion, cell growth assay) PMID:37787768
- ugp1: ugp1delta (deletion, cell growth assay) PMID:37787768
- ulp2 (SUMO deconjugating cysteine peptidase Ulp2): ulp2delta (deletion, cell growth assay) PMID:37787768
- upf1: upf1delta (deletion, cell growth assay) PMID:37787768
- uro1: uro1delta (deletion, cell growth assay) PMID:37787768
- utp20: utp20delta (deletion, cell growth assay) PMID:37787768
- utp502: utp502delta (deletion, cell growth assay) PMID:37787768
- uve1: uve1delta (deletion, cell growth assay) PMID:37787768
- uvi15 (tail anchored plasma membrane protein Uvi15): uvi15delta (deletion, cell growth assay) PMID:37787768
- vba2: vba2delta (deletion, cell growth assay) PMID:37787768
- vip1: vip1delta (deletion, cell growth assay) PMID:37787768
- vms1: vms1delta (deletion, cell growth assay) PMID:37787768
- vps1301: vps1301delta (deletion, cell growth assay) PMID:37787768
- vps24: vps24delta (deletion, cell growth assay) PMID:37787768
- vps26: vps26delta (deletion, cell growth assay) PMID:37787768
- vps28: vps28delta (deletion, cell growth assay) PMID:37787768
- vps29 (retromer complex subunit Vps29): vps29delta (deletion, cell growth assay) PMID:37787768
- vps38 (phophatidylinositol 3-kinase complex subunit Vps38): vps38delta (deletion, cell growth assay) PMID:37787768
- vps4: vps4delta (deletion, cell growth assay) PMID:37787768
- vps55: vps55delta (deletion, cell growth assay) PMID:37787768
- vps68: vps68delta (deletion, cell growth assay) PMID:37787768
- vsb1: vsb1delta (deletion, cell growth assay) PMID:37787768
- vta1: vta1delta (deletion, cell viability assay) PMID:34984977
- wbp4: wbp4delta (deletion, cell growth assay) PMID:37787768
- wdr7: wdr7delta (deletion, cell viability assay) PMID:34984977
- wee1 (protein kinase Wee1): wee1delta (deletion, cell growth assay) PMID:37787768
- wpl1: wpl1delta (deletion, cell growth assay) PMID:37787768
- wss2: wss2delta (deletion, cell growth assay) PMID:37787768
- wtf10: wtf10delta (deletion, cell growth assay) PMID:37787768
- wtf13: wtf13delta (deletion, cell growth assay) PMID:37787768
- wtf5: wtf5delta (deletion, cell growth assay) PMID:37787768
- wwm1: wwm1delta (deletion, cell growth assay) PMID:37787768
- xdj1: xdj1delta (deletion, cell growth assay) PMID:37787768
- xpa1: xpa1delta (deletion, cell growth assay) PMID:37787768
- xrc4: xrc4delta (deletion, cell growth assay) PMID:37787768
- yaf9: yaf9delta (deletion, cell growth assay) PMID:37787768
- yak3: yak3delta (deletion, cell growth assay) PMID:37787768
- yhb1: yhb1delta (deletion, cell growth assay) PMID:37787768
- yih1: yih1delta (deletion, cell growth assay) PMID:37787768
- yip5: yip5delta (deletion, cell growth assay) PMID:37787768
- ymc1: ymc1delta (deletion, cell growth assay) PMID:37787768
- yme2: yme2delta (deletion, cell growth assay) PMID:37787768
- ymr1: ymr1delta (deletion, cell growth assay) PMID:37787768
- ypa2 (serine/threonine-protein phosphatase 2A activator 2): ypa2delta (deletion, cell growth assay) PMID:37787768
- yps1: yps1delta (deletion, cell growth assay) PMID:37787768
- ysp2 (peptidase family M17 cytoplasmic leucyl aminopeptidase yspII (LAP yspII)): ysp2delta (deletion, cell growth assay) PMID:37787768
- yta12: yta12delta (deletion, cell growth assay) PMID:37787768
- yta4: yta4delta (deletion, cell growth assay) PMID:37787768
- zip2: zip2delta (deletion, cell growth assay) PMID:37787768
- zng1: zng1delta (deletion, cell viability assay) PMID:34984977; zng1delta (deletion, cell growth assay) PMID:37787768
